# RNA accumulation: decreased (isobutanol)

Organism: Saccharomyces cerevisiae S288C
Source: Saccharomyces Genome Database phenotype annotations

Genes whose perturbation gives this phenotype (1):
- TRP5 (tryptophan synthase TRP5): null, classical genetics, expression levels of the ACC1 mRNA is upregulated in the wt strain but downregulated in the null mut PMID:34645498; null, classical genetics, mRNA expression levels of genes involved in tryptophan downstream metabolism including: BNA2, BNA5,  PMID:34645498; null, classical genetics, mRNA expression levels of pentose phosphate pathway related genes including: SOL2, SOL3, GND1, RPE1, PMID:34645498

Parent terms: is a RNA accumulation: decreased
